Cell type: Hematopoietic cells, Skin
Species: Mus musculus
Database: singleCellBase
Papers: Macrophage Subpopulation Dynamics Shift following Intravenous Infusion of Mesenchymal Stromal Cells
Tissue: Skin

Markers, PMID 32531238 (1):
- Ptprc (protein tyrosine phosphatase receptor type C)
